Set: copper ion binding (GO:0005507)
Species: Saccharomyces cerevisiae
Database: YeastEnrichr library GO Molecular Function 2018
Set type: genes annotated to a Gene Ontology molecular function

Genes (15):
- SOD1 (superoxide dismutase SOD1)
- COX11 (Cox11p)
- CUP1-2 (metallothionein CUP1-2)
- SCO1 (Cu-binding protein SCO1)
- CUP2 (Cup2p)
- CMC1 (Cmc1p)
- PCA1 (cation-transporting P-type ATPase PCA1)
- MF(ALPHA)2 (Mf(Alpha)2p)
- COX19 (Cox19p)
- MAC1 (Mac1p)
- MF(ALPHA)1 (Mf(Alpha)1p)
- CCC2 (Cu(2+)-transporting P-type ATPase CCC2)
- HAA1 (Haa1p)
- CUP1-1 (metallothionein CUP1-1)
- CCS1 (copper chaperone CCS1)
